# CDC42SE2

Organism: Homo sapiens
Source: Harmonizome dataset Pathway Commons Protein-Protein Interactions
Set type: interacting protein
Association: protein-protein associations from low-throughput or high-throughput protein-protein interaction data
Measurement: association by data aggregation

CDC42 small effector 2.  (NCBI Entrez Gene Database, 56990)

Genes (468):
KIF11, AP1S1, ATP6V1E1, CDC42, PRKAB1, SCAMP4, TAOK1, HIP1R, EHD4, HAX1, ZW10, PPT1, HOOK2, GSK3B, VAPB, TRAPPC5, APPL2, SEPTIN9, TBC1D1, UNC93B1, ARFGEF2, CASK, RAB1A, ABR, SNX4,
RAB1B, SYK, PHLDA3, SCAMP3, WASH2P, TGFBRAP1, NRAS, AP3D1, SNX1, VAPA, LAMP1, PTK2, GRTP1, MAPK14, CDK5, RRAS, DCTN2, TJP2, ARL6IP1, SEC61G, ATP6V1A, GOLGA7, SGK3, CALM1, DGKQ,
CDK11A, SNAP23, RHOT1, PLEKHF2, GAPVD1, STK39, SCAMP1, EXOC1, RHOG, CLCN7, SNAP29, HTT, ARHGEF1, TBC1D9B, RPS6KA4, KIF5B, XPO4, CALR, PITPNA, ILK, SNX27, TXLNA, TRAPPC4, LRBA, SEPTIN11,
RAB21, AP3S1, TNK1, AP2B1, SFT2D2, EPB41L5, RAP2B, ATP6V1H, VPS25, STX4, TTC19, VPS36, BLOC1S2, PPM1B, EPB41L2, RPS6KA5, SEC61B, SMAD2, MAPK3, CHEK1, ARCN1, RALB, SNF8, SNX13, SHD,
NAAA, ADRM1, RAB25, SEL1L, FERMT1, MAPK13, GNA11, CDC42BPB, RRAS2, VASP, RANGAP1, FNBP1L, PSAP, BLOC1S4, ZWILCH, EXOC5, SH3GLB1, ERLIN2, DOCK5, ZFPL1, ATP6V1B2, SMAD4, REPS1, GADD45GIP1, GBF1,
FGD3, XPOT, CTSA, CSNK1D, TAP2, SH3BP1, DYNLRB1, PTPN9, PPP2R1B, RINT1, NEK6, SEC22B, UBC, SKP1, COPB2, NUDC, SLC30A9, SCARB2, USO1, MON2, SMC1A, USE1, MAPK1, VAMP3, WDFY1,
PHLDA2, STK38, HOOK1, PDS5B, TUBGCP2, PDZD8, LYN, EXOC7, SEPTIN7, SCYL1, DYNC1LI1, STX18, PIK3R1, CPLX1, ARL2, ACAP2, DYNLL1, RAB5B, STAT1, EPHB2, CLASP2, AP2A1, RANBP1, RAB3GAP2, EHD1,
GOSR2, ERGIC1, SDF4, EXOC8, WDFY3, VPS35, GPRC5A, MCM2, RHOT2, VPS51, SCFD2, KLC2, ARHGEF2, CKAP5, RIN1, STX7, SCAMP2, SEC61A1, ACSF2, FGD4, NCAPG, PTK2B, CLTA, MAP2K3, RAB7A,
STX3, DYNC1I2, ATP6V0C, VPS18, GNAQ, EXOC4, TM9SF1, TNFAIP8, AP3B1, COG4, CHP1, URGCP, ARF6, ARHGEF26, CLPB, SNAPIN, TAOK3, NEK9, RAB13, VPS39, GDI2, DYNC1LI2, TBC1D15, PRKAG1, SPC25,
ELMO3, JAK1, MAP2K4, ARAP3, NAPG, NIBAN2, SNX6, STX12, VPS28, VPS52, HAUS1, RPS6KA3, TTI1, TAP1, VPS33B, PPP2R2A, BCAP31, WASHC4, ERGIC2, COPZ1, ARL15, HGS, WLS, ITPK1, ECSIT,
MAP2K2, SNX12, TSC1, TBC1D4, TRAPPC3, NCSTN, HLA-B, OSBP, CDIPT, XPO7, PCTP, VTA1, AGK, VPS16, CIB1, CDC42BPG, ARFRP1, RAB2A, GOPC, KLC4, GBA1, SMC3, LEMD3, IST1, TMED1,
DUSP3, MYO6, VRK1, SYNJ2BP, SMC4, RAB5A, DTNBP1, PCYOX1, KHDRBS1, STEAP3, SEC31A, EXOC6, GOLIM4, GOLPH3, RBX1, LANCL1, MVB12A, SNX3, MAPK8, RPS6KA1, VPS11, SNX15, ANKFY1, OSBPL8, KLC1,
SEPTIN8, EXPH5, CAB39, MYOF, ERBIN, GALC, RHOA, ARAF, RAC1, GTPBP1, RAB18, ANXA9, PTPN1, RUFY1, IRF9, ARL5A, PGAM5, SH3GL2, ATG3, RAB9A, SNX9, RAP1A, PRKDC, NKIRAS2, NF1,
DIAPH1, BIN1, SNX5, CUX1, PICK1, PPP1CA, ROCK1, ARL8B, TAGLN2, ATP6V1C2, VPS26A, STOML2, RMND1, ARHGAP1, PIK3R4, PTPN6, EXOC2, ARHGAP18, VAC14, GOSR1, VPS37B, STAT5B, COG3, LAMP2, PMF1,
TLN1, COG5, RABL2A, PDCD4, NEDD1, YKT6, EGFR, VPS29, SIGMAR1, RB1, RIC8A, CLN5, LAMTOR3, FLII, ATP6V1D, NAGLU, GM2A, NEU1, STX17, RALA, MAD2L1, USP9X, DNM1L, NF2, ANXA6,
RHEB, BAIAP2, PRKAA1, PDS5A, SEPTIN2, STXBP3, PSEN1, AP3M1, DOCK1, PRKAR2A, ARFGEF1, GOLPH3L, CHMP6, RSU1, SH3GLB2, CDK1, TBC1D17, STAT6, MAP1S, TBC1D10B, RAB20, MOSPD2, HAUS3, OXSR1, STAT3,
ARHGAP17, ARHGEF10L, AP2A2, KNTC1, HIP1, SNTB2, PLEKHA1, RAB8A, OSBPL11, SACM1L, GOLT1B, NRF1, BNIP1, MVP, SELENBP1, PLEK2, RAP1GDS1, STARD7, MTOR, PTP4A1, BLOC1S1, RAB35, ANAPC7, ELAVL1, VPS33A,
RAB43, ARHGAP8, LSG1, CISD2, RHOF, PITPNM1, SNX2, OSBPL3, SEPTIN10, CDC23, ERBB3, TELO2, NSF, TSG101, FIG4, WASHC5, ABI1, COPB1, EXOC3, CSNK2A2, YIF1A, LIN7C, AP2M1, SNX14, PLIN3,
SNX7, STXBP2, SNX8, ATR, SNX17, NAPA, STAM, STAT5A, MOB1B, TRIM28, COPE, PLA2G4A, STX5, VPS45, DOP1B, MAPKAPK2, SH2D3A, PACSIN2

Link: http://www.ncbi.nlm.nih.gov/gene/56990
